proteolysis
Caenorhabditis elegans, Gene Ontology annotations

The hydrolysis of proteins into smaller polypeptides and/or amino acids by cleavage of their peptide bonds.

Identifier: GO:0006508
Synonyms: peptidolysis
Parent terms: is a protein metabolic process
Child terms with annotated genes: protein processing (105); membrane protein proteolysis (14); self proteolysis (2)
Aspect: biological process
Evidence codes: IBA biological aspect of ancestor; IDA direct assay; IEA electronic annotation; IKR key residues; IMP mutant phenotype; ISS sequence or structural similarity

Genes annotated directly (11):
- app-1 (Xaa-Pro aminopeptidase app-1): involved in, IDA PMID:11606206
- ccpp-6 (Cytosolic carboxypeptidase 6): involved in, IDA PMID:17244817; IEA
- ced-3 (Cell death protein 3 subunit p17): involved in, IMP PMID:25432023; IEA; IBA
- clpp-1 (ATP-dependent Clp protease proteolytic subunit 1, mitochondrial): involved in, IDA PMID:17925224; IEA
- gcp-2.1 (Glutamate carboxypeptidase 2 homolog): involved in, ISS
- imp-2 (Intramembrane protease 2): involved in, IDA PMID:29137240
- mppa-1 (Mitochondrial-processing peptidase subunit alpha): involved in, IDA PMID:16788047; IEA
- mppb-1 (Mitochondrial-processing peptidase subunit beta): involved in, IDA PMID:16788047; IEA
- odr-8 (Ufm1-specific protease): involved in, IDA PMID:29251776; IBA
- tra-3 (Calpain-5): involved in, IDA PMID:10783162; IEA; IBA; ISS PMID:8887539
- unc-71 (Disintegrin and metalloproteinase domain-containing protein unc-71): involved in, IEA; ISS PMID:8970152

Genes annotated directly: involved in, IEA (202):
adm-2, adm-4, aex-5, bli-4, C26B9.5, C32B5.13, C32B5.7, ccpp-1, clpr-1, clpr-2, clpr-3, clpr-4, cpd-1, cpd-2, cpl-1, cpr-1, cpr-2, cpr-3, cpr-4, cpr-5, cpr-6, cpr-8, cpr-9, cpz-1, cpz-2,
csp-1, csp-2, csp-3, ctsa-1.1, ctsa-1.2, ctsa-2, ctsa-3.1, ctsa-3.2, ctsa-4.1, ctsa-4.2, cutl-28, dpf-4, dpf-5, dpf-6, dpt-1, dpy-31, eelo-2, egl-21, egl-3, eif-2A, F15D4.4, F19B2.7, F19C7.2, F19C7.4, F26E4.3,
F27D9.7, F32H5.1, F41C6.4, F46F5.5, F48C5.2, F53B6.5, F56F10.1, fce-1, hch-1, hum-1, immp-1, immp-2, K02E7.10, K02F6.1, K12H4.7, kpc-1, lgmn-1, lido-17, lonp-1, lonp-2, ltah-1.1, ltah-1.2, M04C9.3, malt-1, map-1,
map-2, mfb-1, mig-17, nas-1, nas-10, nas-11, nas-12, nas-13, nas-14, nas-15, nas-16, nas-17, nas-18, nas-19, nas-2, nas-20, nas-21, nas-22, nas-23, nas-24, nas-25, nas-27, nas-28, nas-29, nas-3,
nas-30, nas-31, nas-32, nas-33, nas-36, nas-37, nas-38, nas-39, nas-4, nas-5, nas-6, nas-7, nas-8, nas-9, nep-1, nep-10, nep-11, nep-12, nep-13, nep-15, nep-16, nep-17, nep-18, nep-2, nep-20,
nep-21, nep-22, nep-23, nep-24, nep-25, nep-26, nep-3, nep-4, nep-5, nep-6, nep-8, nep-9, pcp-1, pcp-2, pcp-3, pcp-4, pcp-5, pigk-1, R07E3.1, R09F10.1, R13H4.6, rpn-12, sep-1, spg-7, sup-17,
svh-1, T13B5.9, T23G4.2, T27A8.3, tag-196, tag-329, toh-1, tpp-2, try-1, try-10, try-12, try-14, try-15, try-3, try-4, try-5, try-6, try-7, try-8, try-9, ucr-1, ulp-1, ulp-2, ulp-3, ulp-4,
ulp-5, W07B8.4, Y113G7B.15, Y16B4A.2, Y19D10A.6, Y19D10B.6, Y32F6A.5, Y40H7A.10, Y43F4A.1, Y47C4A.1, Y50D7A.13, Y51A2D.1, Y51A2D.8, Y56A3A.2, Y65B4A.2, Y67H2A.7, Y71H2AM.25, Y71H2AR.2, ymel-1, ZK430.5, ZK930.6, zmp-1, zmp-2, zmp-3, zmp-4,
zmp-5, zmp-6

Genes annotated directly: involved in, IEA; IBA (62):
- adt-1 (A disintegrin and metalloproteinase with thrombospondin motifs adt-1;Peptidase M12B domain-containing protein)
- adt-2 (A disintegrin and metalloproteinase with thrombospondin motifs adt-2;Peptidase M12B domain-containing protein)
- adt-3 (Peptidase M12B domain-containing protein)
- anp-1 (Aminopeptidase)
- asp-1 (Aspartic protease 1)
- asp-12 (Peptidase A1 domain-containing protein)
- asp-13 (Peptidase A1 domain-containing protein)
- asp-14 (Peptidase A1 domain-containing protein)
- asp-15 (Peptidase A1 domain-containing protein)
- asp-16 (Peptidase A1 domain-containing protein)
- asp-17 (Aspartic protease 17)
- asp-18 (Peptidase A1 domain-containing protein)
- asp-19 (Peptidase A1 domain-containing protein)
- asp-2 (Peptidase A1 domain-containing protein)
- asp-3 (Aspartic protease 3)
- asp-4 (Aspartic protease 4)
- asp-5 (Peptidase A1 domain-containing protein)
- asp-6 (Aspartic protease 6)
- asp-7 (Peptidase A1 domain-containing protein)
- asp-8 (Peptidase A1 domain-containing protein)
- asp-9 (Peptidase A1 domain-containing protein)
- B0495.7 (Putative endoplasmic reticulum metallopeptidase 1-A)
- C02G6.2 (Insulin-degrading enzyme)
- C44B7.11 (Putative endoplasmic reticulum metallopeptidase 1-B)
- clp-1 (Calpain clp-1)
- clp-10 (Calpain catalytic domain-containing protein)
- clp-2 (Calpain catalytic domain-containing protein)
- clp-3 (Calpain catalytic domain-containing protein)
- clp-4 (Calpain clp-4)
- clp-6 (Calpain catalytic domain-containing protein)
- clp-7 (Calpain catalytic domain-containing protein)
- clp-8 (Calpain catalytic domain-containing protein)
- clp-9 (Calpain catalytic domain-containing protein;RanBP2-type domain-containing protein)
- ddi-1 (Protein DDI1 homolog 1)
- dnpp-1 (Aspartyl aminopeptidase)
- dpf-1 (Dipeptidyl peptidase family member 1)
- dpf-2 (Dipeptidyl peptidase family member 2)
- dpf-3 (Dipeptidyl Peptidase Four (IV) family)
- F02D8.4 (Peptidase M14 domain-containing protein)
- F44E7.4 (Insulin-degrading enzyme)
- F49B2.6 (Aminopeptidase)
- gon-1 (A disintegrin and metalloproteinase with thrombospondin motifs gon-1;Peptidase M12B domain-containing protein)
- hrg-7 (Aspartic protease 10)
- lap-1 (Leucine aminopeptidase 1)
- lap-2 (Putative aminopeptidase W07G4.4)
- pam-1 (Puromycin-sensitive aminopeptidase)
- R03G8.6 (Aminopeptidase)
- suro-1 (Putative carboxypeptidase suro-1)
- T06A4.1 (Peptidase M14 domain-containing protein;Zinc carboxypeptidase A 1)
- T06A4.3 (Peptidase M14 domain-containing protein;ShKT domain-containing protein)
- T12E12.6 (Peptidase_M1 domain-containing protein)
- T16G12.1 (Putative aminopeptidase-2)
- tag-275 (Peptidase M12B domain-containing protein)
- W01A8.6 (Peptidase M14 domain-containing protein)
- Y18H1A.9 (Zinc carboxypeptidase A 1)
- Y39A3B.1 (Peptidase M28 domain-containing protein)
- Y42A5A.1 (Aminopeptidase)
- Y47G6A.19 (Zinc carboxypeptidase A 1)
- Y59C2A.1 (Peptidase M14 domain-containing protein)
- Y67D8C.9 (Aminopeptidase)
- Y70C5C.1 (Insulin-degrading enzyme)
- ZC434.9 (ShKT domain-containing protein)

Genes annotated directly: involved in, IBA (6):
AC3.5 K12C11.1 lact-9 pes-9 Y53F4B.20 Y71H2AM.11

Shown not to apply (2):
- acn-1 (Inactive angiotensin-converting enzyme-related protein): involved in, IKR PMID:14559923
- mnp-1 (Matrix non-peptidase homolog 1): involved in, IBA

Further genes annotated to more specific terms (67):
- aph-1 (Gamma-secretase subunit aph-1)
- aph-2 (Nicastrin)
- atg-4.1 (Cysteine protease atg-4.1)
- atg-4.2 (Cysteine protease atg-4.2)
- B0205.1 (SPK domain-containing protein)
- B0205.9 (SPK domain-containing protein)
- B0212.3 (SPK domain-containing protein)
- C16A11.3 (SPK domain-containing protein)
- C16A11.4 (SPK domain-containing protein)
- C17B7.8 (Peptidase_M13 domain-containing protein)
- C17C3.15 (SPK domain-containing protein)
- C49C3.8 (SPK domain-containing protein)
- CD4.8 (SPK domain-containing protein)
- ced-9 (Apoptosis regulator ced-9)
- F09D12.2 (Peptidase_M13_N domain-containing protein)
- F19C6.4 (Peptidase_M13 domain-containing protein;Peptidase_M13_N domain-containing protein)
- F27D9.13 (VWFA domain-containing protein)
- F28H6.4 (SPK domain-containing protein)
- F42G10.1 (Peptidase_M13 domain-containing protein)
- fce-2 (CAAX prenyl protease 2)
- grd-1 (Ground-like domain-containing protein)
- grd-11 (GRounDhog (hedgehog-like family))
- grd-2 (Ground-like domain-containing protein)
- H05C05.2 (SPK domain-containing protein)
- H12I13.1 (Ubiquitin carboxyl-terminal hydrolase)
- hog-1 (HintN domain-containing protein)
- hop-1 (Presenilin hop-1)
- imp-1 (IntraMembrane Protease (IMPAS) family)
- imp-3 (IntraMembrane Protease (IMPAS) family)
- lat-1 (Latrophilin-like protein 1)
- lat-2 (Latrophilin-like protein LAT-2)
- M57.1 (SPK domain-containing protein)
- myrf-1 (Myelin regulatory factor homolog 1, N-terminal)
- myrf-2 (Myelin regulatory factor homolog 2, N-terminal)
- ogr-2 (SPK domain-containing protein)
- psd-1 (Phosphatidylserine decarboxylase beta chain)
- qua-1 (Protein qua-1)
- R05D7.2 (SPK domain-containing protein)
- rom-5 (rhomboid protease)
- sel-12 (Presenilin sel-12)
- set-24 (SPK domain-containing protein)
- set-5 (SET domain-containing protein;SPK domain-containing protein)
- spe-39 (Spermatogenesis-defective protein 39)
- spe-4 (Presenilin spe-4)
- T28A11.17 (Peptidase_M13 domain-containing protein)
- T28A11.20 (Peptidase_M13_N domain-containing protein)
- T28A8.3 (SPK domain-containing protein)
- T28A8.4 (SPK domain-containing protein)
- T28A8.5 (SPK domain-containing protein)
- T28A8.6 (SPK domain-containing protein)
- vps-41 (Vacuolar protein sorting-associated protein 41 homolog)
- wrt-1 (Warthog protein 1 N-product)
- wrt-4 (Warthog protein 4 N-product)
- wrt-6 (Warthog protein 6 N-product)
- wrt-7 (Warthog protein 1)
- wrt-8 (Warthog protein 8 N-product)
- Y14H12B.2 (SPK domain-containing protein)
- Y45F10C.1 (SPK domain-containing protein)
- Y57A10A.2 (SPK domain-containing protein)
- Y57A10A.4 (SPK domain-containing protein)
- Y57A10A.5 (SPK domain-containing protein)
- Y57A10A.8 (SPK domain-containing protein)
- Y73B3B.1 (Calponin-homology (CH) domain-containing protein)
- Y97E10AR.3 (SPK domain-containing protein)
- Y97E10AR.4 (SPK domain-containing protein)
- ZK402.1 (Protein FAR1-RELATED SEQUENCE)
- ZK402.5 (SPK domain-containing protein)
